Organism: Saccharomyces cerevisiae
Source: TFLink, small- and large-scale evidence

Targets (3):
ECM15 TY1A-OR TY1B-OR

Transcription factor: NUP60 (FG-nucleoporin NUP60)
